Ischemia
Homo sapiens, DisGeNET, all sources

UMLS: C0022116
Class: Pathologic Function

Score 0.3 or more (28):
TP53, NOS3, PPARG, SOD1, ACTA2, ADORA1, ADORA3, AVP, BAX, SERPINH1, CD68, CKM, CP, EGR1, CXCR3, HMOX1, IL6, OXT, PCNA, PLAU, MAPK9, REN, S100A4, CXCL12, SOD2,
SST, XDH, CYCS

Score 0.1 to 0.3 (29):
CALCA, THBD, ABAT, AKT2, ANGPT2, ANXA1, CRHR2, GJA1, GJB2, HTR1B, IL18, ITGAV, LIPC, MMP2, MMP14, MUC2, PRKCA, PTK2, CX3CL1, TNFRSF1A, SF1, BECN1, LONP1, ATG5, PTGES,
ADNP, MUC13, ARID1B, MAP1LC3A

Score below 0.1, mostly text-mined (46):
HIF1A, APOE, EPO, ASIC1, ADM, ADORA2A, AGTR2, AKR1B1, ANXA5, BCL2, BCL2L1, ENTPD1, CD47, CRP, CYP2E1, HBEGF, EDN1, GPT, HMGB1, HSPA4, IL10, KCNK2, KLK1, MFGE8, MMP9,
MPO, NDUFB2, NGFR, NOS1, PLAT, PON1, PON2, LGMN, PTGS2, S100B, SCN5A, CCL2, CCL3, SELE, SELL, SLC8A1, SLC9A1, SP1, STAT3, THBS1, SLC29A4
